GO term: vesicle
Species: Aspergillus nidulans FGSC A4
Database: Gene Ontology annotations
Description: Any small, fluid-filled, spherical organelle enclosed by membrane.
Identifier: GO:0031982
Parent terms: is a membrane-bounded organelle
Child terms with annotated genes: vesicle membrane (94); vesicle lumen (7); intracellular vesicle (190)
Aspect: cellular component
Evidence codes: IBA biological aspect of ancestor

Genes annotated directly (2):
- ANIA_08798 (UBA/TS-N domain protein): is active in, IBA
- ANIA_08488 (palmitoyltransferase YKT6): is active in, IBA

Further genes annotated to more specific terms (193):
ANIA_03566, ANIA_10682, ANIA_05579, ANIA_09086, ANIA_06531, ANIA_03733, ANIA_03821, hsv2, ANIA_02130, ANIA_01365, snf7, ANIA_00575, digA, ANIA_00861, ANIA_01341, ANIA_05347, ANIA_05195, ANIA_03842, ANIA_08769, gmt1, ANIA_07679, ANIA_03026, ANIA_06614, cds1, exo84,
ANIA_06544, sec31, sec13, ANIA_06628, ANIA_01038, ANIA_07993, ANIA_00347, ANIA_04547, ANIA_04615, ANIA_01248, ANIA_04915, ANIA_08710, ANIA_02169, ANIA_01606, ANIA_06546, ANIA_02736, snx4, ANIA_07310, ANIA_03642, ANIA_01462, ANIA_11104, sly1, ANIA_06598, ANIA_06307, snx41,
dop1, ANIA_10724, aps2, ANIA_04951, ANIA_00922, ANIA_04446, ANIA_06825, mon1, ANIA_01076, akr1, ANIA_06533, ANIA_07302, sec16, ANIA_02738, ANIA_04537, ANIA_03003, avaA, ANIA_10554, ANIA_10791, anxc4, ANIA_05920, ANIA_05972, ANIA_02222, gmt2, ANIA_04450,
ANIA_03594, racA, ANIA_01973, palA, ANIA_01335, pan1, ANIA_03122, ANIA_00255, ANIA_02756, ANIA_00571, atg18, ANIA_02521, ANIA_02308, ANIA_05950, bro1, ANIA_07741, ANIA_10826, tlgB, hse1, ANIA_05739, ANIA_10743, ANIA_08795, ANIA_03100, ANIA_04095, mvp1,
ANIA_00244, ANIA_07682, ANIA_01293, ANIA_11163, ANIA_09356, ANIA_06920, uncA, ANIA_00763, mns1B, ANIA_01177, ANIA_02045, ANIA_07016, ANIA_05632, ANIA_03696, ANIA_00576, ANIA_08194, ANIA_05106, ANIA_11244, vma21, vp16, ANIA_06709, ANIA_10129, ANIA_06080, ANIA_04463, ANIA_03015,
ANIA_01280, ANIA_06618, ANIA_05224, ANIA_06898, ANIA_10804, ANIA_04876, ANIA_10313, ANIA_04349, ANIA_04014, ANIA_04709, ANIA_05748, ANIA_05788, ANIA_00831, ANIA_02050, ANIA_10190, ANIA_10604, AN5812, ANIA_03029, ANIA_01762, ANIA_02427, ANIA_03643, awh11, ANIA_06311, ANIA_08828, ANIA_06107,
ANIA_00697, ANIA_04274, ANIA_09072, ANIA_09396, ANIA_00665, atg9, ANIA_02474, ANIA_00706, PSD2, ANIA_05127, ANIA_11500, ANIA_10594, end3, uapA, palC, sar1, vps27, ANIA_02288, ANIA_06341, ANIA_08291, ANIA_03061, sec23, palB, ANIA_03080, hulA,
ANIA_10839, ANIA_03678, erv25, ANIA_00317, ANIA_01154, ANIA_00551, ANIA_06890, sit1, ANIA_07037, ANIA_02418, srgA, ANIA_02224, atg15, ANIA_02461, ANIA_07106, sec24, ANIA_08723, ANIA_04207
